Organism: Homo sapiens
Source: Harmonizome dataset DisGeNET Gene-Disease Associations
Set type: disease
Association: gene-disease associations curated from genetic association studies
Measurement: genetic association by data aggregation from genome-wide association and other genetic association studies

Genes (7):
VPS13B EP300 OAT UBE3B CREBBP RNF216 PNPLA6

Gene list: Chorioretinal Dystrophy
Link: https://www.disgenet.org/browser/0/1/0/C1857627
